# BAD-BCL-2 complex

Organism: Gallus gallus
Source: Gene Ontology annotations
Aspect: cellular component
Evidence codes: IEA electronic annotation

A heterodimeric protein complex consisting of BAD and BCL-2, members of the Bcl-2 family of anti- and proapoptotic regulators.

Genes annotated directly (1):
- BCL2 (BCL2 apoptosis regulator): part of, IEA

Identifier: GO:0097138
Parent terms: is a Bcl-2 family protein complex
